Organism: Mus musculus
Source: Enrichr library MGI Mammalian Phenotype Level 4 2024
Set type: genes associated with a phenotype
Resource: http://www.informatics.jax.org/

Genes (242):
Add2, Agr2, Ahsp, Alas2, Alox15, Ank1, Ap4e1, Apc, Arf6, Arhgap1, Arid4a, Asxl1, Atf4, Atp11c, Atp4a, Bin3, Bmi1, Bnip3l, Brd1, Bub1, C1galt1, C1qbp, Cbfa2t3, Cby1, Ccbe1,
Ccdc134, Ccne1, Cdk5rap2, Cdk5rap3, Cfh, Chordc1, Clec1b, Col4a1, Cop1, Crebbp, Ctsg, Diaph1, Dido1, Disc1, Dkc1, Dap3, Dmtn, Dnase2a, Dnm2, E2f4, Edaradd, Egr1, Ehbp1l1, Eng, Ep300,
Ep400, Epb42, Epor, Epo, Ercc2, Esr2, Erf, Fancd2, Fasl, Fbxo7, Fcgr2b, Fermt3, Fgfrl1, Fli1, Flvcr1, Fn1, Foxo3, Foxp3, Fshr, Fubp1, G6pdx, Gata1, Gata2, Gba1, Ggct,
Glmp, Gpc4, GULOP, Hba-a1, Hba-x, Hbb, Hk1, Hlx, Hmox1, Hprt1, Hyal2, Ifng, Igf2bp1, Ikzf1, Il10, Il2, Il2ra, Il6st, Inha, Inhba, Inpp5d, Itga2b, Itgb1, Itgb3, Jak2,
Jarid2, Kcne2, Kctd1, Kdm6a, Kit, Kitl, Klf1, Klf2, Klf3, Kmt2a, Kras, L3mbtl3, Lama4, Lemd2, Lgmn, Lhx2, Lig1, Lpin2, Lyn, Man2a1, Map2k4, Mapk14, Mdm2, Med24, Med30,
Mefv, Meis2, Mgme1, Mir144, MIR146A, Mir451a, Mocos, Mgat1, Mgat2, Mpl, Mtus1, Myb, Mycn, Ncor1, Nek1, Nfat5, Nfatc1, Nfe2, Nfe2l1, Nfkb2, Nfkbia, Nkx2-5, Nlrp3, Notch1, Notum,
Nphp3, Npm1, Osmr, Pbx1, Pdcd10, Pdgfrb, Pgm3, Picalm, Pinx1, Pklr, Pknox1, Plvap, Pogz, Pole4, Pou2f1, Prkag1, Prkg1, Prom2, Ptch2, Ptgs2, Ptpn2, Rad50, Raf1, Rasa3, Rb1,
Rbm38, Relb, Rhbdf1, Rit1, Rnh1, Rpl27a, Rpl38, Rps9, Runx1, Runx2, Samd9l, Sap30bp, Scarb1, Senp1, Sgpl1, Sh2b3, Shmt2, Sipa1, Slc20a1, Slc25a19, Slc28a1, Slc40a1, Slc4a1, Slc4a4, Slc7a1,
Smap1, Sod2, Spi1, Spta1, Sptb, Ssbp2, Sympk, Tal1, Tapt1, Tcea1, Tet2, Tfrc, Tg, THUMPD3-AS1, Tiparp, Tlk2, Tmcc2, TMEM14B, Tmod1, Tmod3, Tmprss6, Tnfrsf11a, Tnip1, Trp53, Tshr,
Tspan33, Tulp3, Txnrd2, Ufl1, Unc93b1, Usp18, Blm, Wdr1, Wwox, Xbp1, Xpa, Xpo7, Zc3h12a, Zfp36l1, Zfp36l2, Zfpm1, ZNF234

Gene set: Anemia MP:0001577
